Disease: nephrotic syndrome type 7
Species: Homo sapiens
Database: Alliance of Genome Resources disease annotations
Description: A familial nephrotic syndrome characterized by onset in the first decade of life of progressive renal disease with proteinuria and membranoproliferative glomerulonephritis that has material basis in homozygous or compound heterozygous mutation in the DGKE gene on chromosome 17q22.
Identifier: DOID:0080388
Synonyms: Ig-mediated membranoproliferative glomerulonephritis; Ig-mediated MPGN; immunoglobulin-mediated membranoproliferative glomerulonephritis; immunoglobulin-mediated MPGN; nephrotic syndrome type 7, with membranoproliferative glomerulonephritis; NPHS7
Parent terms: is a autosomal recessive disease; is a familial nephrotic syndrome; is a membranoproliferative glomerulonephritis
Evidence codes: IAGP association of genotype and phenotype

Associated genes (1):
- DGKE (diacylglycerol kinase epsilon): implicated, IAGP
